Disease: congenital central hypoventilation syndrome
Species: Homo sapiens
Database: GenCC gene-disease validity submissions
Identifier: MONDO:0008852

Genes (2):
- MYO1H (myosin IH): supportive (autosomal dominant, Orphanet) PMID:28779001
- PHOX2B (paired like homeobox 2B): supportive (autosomal dominant, Orphanet) PMID:20301600
